u26684
Homo sapiens, Harmonizome dataset HPA Cell Line Gene Expression Profiles

cell line derived from haematopoietic_and_lymphoid_tissue (Human Protein Atlas)

Set type: cell line
Association: gene-cell line associations by differential expression of gene across cell lines
Measurement: gene expression by RNA-seq

High expression (1739):
LRRC28, HYCC2, C1QTNF3, CDS2, ASB7, USP38, H2AC11, RAB5A, VMA12, UPRT, APOOL, PRPF4, RNF4, TMEM184B, TMEM62, RHEBL1, PPP6C, ARPC5L, SAR1B, CNDP1, ZNF79, LIN52, LRRC57, TUSC2, HAPSTR1,
GON7, TMEM184C, H4C8, RBM18, INIP, SENP5, TMEM41A, TXNDC5, TBC1D15, NUCB1, RAB29, ZNF490, RNF39, RNASEH1, RRH, IER2, GLE1, POC5, PFDN6, ACTL8, PRCC, PP2D1, ILRUN, TIGD4, TRIM26,
BAK1, LIMD1, RETREG3, EGR1, ZNF343, FBXW2, FOXN3, SCOC, SLC25A38, PRKD2, EFNA3, H2AC13, NUP62, GEMIN6, PSPN, H2BC17, ZNF766, HCFC1, JUNB, VAMP7, USP16, ZNF410, STAT1, CLPTM1L, CSNK1G1,
DPH2, SLX4IP, SATL1, MTF1, ARIH2, NAIF1, TCEANC2, HAUS2, ERCC4, POLR2D, TMEM50B, WDR48, SLC30A6, TBK1, BNIP2, DPH3, USP19, PIAS4, MFAP1, ATP6V1G1, UTP18, TIMM29, SNX11, MICB, C2orf69,
SENP2, CPEB4, ERCC3, OIP5, TRIM69, TMEM192, CDYL, C6orf62, ALKBH1, ATE1, WDR46, H3C12, ZNF791, TRIM39, FBXL13, RAMAC, LRWD1, MCUR1, NGRN, RTBDN, GPR179, C22orf46P, DTD2, VPS33A, TTC14,
EID1, UBE2Q2, NUDCD3, PLEKHA3, SPDYE3, SFMBT1, C6orf120, BLOC1S6, SNX1, DPP8, RSPH10B, H2AC14, TMEM182, SLC25A25, E2F6, MARK3, FAM174A, ROM1, SUPT4H1, MAPKAP1, ZNF653, H3C10, LDLRAP1, OR2B6, ANKDD1A,
ATF5, COX20, RSPH4A, TOR3A, TMEM161B, POLR3F, TRAIP, CCNDBP1, EIPR1, RUMY4, TBCCD1, NEMP1, RBM34, GTF2F1, TUBA3C, AP1AR, DZANK1, TMOD4, UBQLN1, RALGPS2, PDE12, RBBP9, FAABTP, ZNF45, UHMK1,
SNX29, MAP2K1, SGO1, TRMT1L, ZNF30, PRKD3, HMGN4, URGCP, ZNF44, ELK1, NKIRAS1, EXOC2, SPRING1, ZSCAN29, LSM1, PPP3CB, GOLGA8S, RANBP9, BCAP31, ST6GAL1, TFB2M, FAM227B, RAF1, QPCT, JAKMIP3,
SLC4A1AP, TMCO1, GOLPH3, VPS41, CBR1, GKAP1, TDP2, PHF19, EIF5, ECSIT, IQSEC1, H3C15, H3C14, ZBTB21, VPS26C, ZNG1F, MYCL, CDCA5, ARPP19, BLTP3B, IK, NOL10, ECPAS, RNMT, CRBN,
ACTR8, AAGAB, IL2RB, ADAR, ZNF329, SLC71A1, PIP4P1, SYMPK, CHIC1, DPF2, VN1R1, ADTRP, YBEY, PRX, SCAPER, ELF2, TM2D2, THUMPD3, CEP19, H2BC7, AGFG2, FIZ1, ZNF136, SLC35B4, CAGE1,
GTF2A2, H1-2, NT5DC1, DHDDS, ZFP36, ZNG1C, H2AC19, ADPGK, RAPGEF4, MAGEA4, LIN7B, FAM209A, MKRN2, H2BC12, IL6R, GALK2, URB1-DT, H2AC18, SEL1L, SPCS1, SRPK2, IER3IP1, ATRIP, PPID, ZNF227,
PDCD7, CALHM1, METTL4, ZNF527, SLC10A7, H2BC4, ZNF260, TERF2IP, PTCH2, H4C9, ZBTB26, ZNF569, FCF1, TMED4, PTPN4, TBC1D17, DTNBP1, CLEC7A, CCDC88C, DHX30, RAD17, HACD3, H2AC17, GOLM2, WDR76,
SSX4B, MALT1, EYA2, ACBD3, RPAP1, ELMOD2, PIM2, ZNF530, SEPSECS, LYSMD4, ZBTB6, KCNK9, RUMY3, KLK14, PAK1IP1, RORA, CEP76, ATP11B, MAPDA, METTL18, TMEM38B, SWT1, AP3S2, BORCS7, DCAF17,
SOS2, MRPL34, MGAT1, KIAA1143, ZNF562, CCDC117, EDC3, TBR1, TRIM61, FARS2, MRPL50, MRFAP1L1, SMIM13, FBXO45, ISCA1, MAGEA1, G2E3, MAGT1, FEM1B, B4GALT3, H2AC6, IFNAR1, C3orf62, VCPKMT, MEF2D,
SIN3A, TOR1B, ATP8B2, TBC1D7, DDA1, EAF1, OTUD5, METTL6, IMP3, NLRP7, HYKK, SELENOK, IREB2, DIPK1A, ZNF442, CAPN7, NR1D1, CNNM2, APPBP2, BBS9, SHLD2, ZNF585A, PIGX, HACL1, BTN3A1,
SPOPL, PRDM5, GET3, NAA35, MTFMT, ARL17A, RNF38, H2BC15, FAM133A, POC1A, RNF20, SLC17A5, TXNL1, GNPDA2, CBLL1, SSX4, SCYL3, ZFAND4, CCDC34, ZNF461, MCL1, CORIN, APRG1, ASB16, YRDC,
ARMC10, GPATCH3, SF3B4, ANKEF1, DHX16, MAPKAPK2, SLC25A26, SEC22C, CACYBP, NELFE, NIPA2, MIEF1, RNF34, UBR1, OAS1, RUMY1, ARIH2OS, NSFL1C, PSMB7, BTF3L4, ZNF280D, TM2D3, SAE1, ADIPOR1, RRAGC,
FBXW7, PLXNC1, SNIP1, ZNF420, LARP4, ZNRF2, TMPRSS3, CYP2U1, OAS3, RBKS, PDIK1L, NGDN, TIMM21, RPP40, ANKRD20A3P, ZNF81, TMEM230, AMACR, NARS1, ODF2, YKT6, AGGF1, HESX1, COQ10B, CHSY1,
TOR1A, DHDH, ACP1, ZNF320, RFPL3S, PLGLB2, ESCO1, SHQ1, PSEN2, H2BC11, PDK2, LMBRD2, CCPG1, EIF1B, ATF2, TOMM70, RAB33B, ZKSCAN5, CDKAL1, SEC23B, SLC38A9, SKOR1, USP21, WDR53, CNDP2,
ST20-AS1, PIGW, NAA15, ZNF160, CCDC180, ZNF441, SOD1, TMEM140, TRMT6, MFSD8, C2orf42, GEMIN7, PMPCB, FAM13B, PSMC2, SGK1, TMEM209, ZNF266, VPS37B, TMX2, CCR10, SNAP29, EFCAB14, SEC24A, CYP2R1,
RINT1, BTN3A2, FBXO46, VPS39, PMS2, ERLEC1, ANKRD13C, CYLD, GATM, JAGN1, RPA2, ATP6V1E1, MAPK6, ARL6IP5, DTWD2, ADO, LILRB5, CMC4, MTMR12, SMG8, PGK1, LNP1, H2BC21, NLRP9, NME6,
ANKRD20A4P, CEP41, POLR1G, ELL2, TSPAN7, CEP350, ATAD3C, FAM117A, SCAMP3, GPANK1, CNOT10, AP3D1, ZNF546, ATP6AP1, SH2B2, BSDC1, NEU1, RBM6, ZNF814, TMEM203, TIPIN, IL23A, ZNF611, FBXO33, CD28,
MGAT2, NEK4, H2AC15, APH1B, EIF1AD, NUP210, CBX7, ZNF200, LILRB4, UBL7, CD99L2, ANKRD20A2P, SKA1, MAGEA8, KIAA0319, H2BC5, KLF11, FSD2, CLPTM1, LRRC47, UBE2G2, NDNF, ADCY3, LPIN1, H3C4,
HMG20A, TDRKH, PUM2, TAP1, PKD1L1, PFKFB1, GOLGA6B, ELL, DERL1, PRDM2, PIGP, ZNF772, C7orf25, F8A3, SLC25A52, ABT1, ZNF808, ZHX1, UBE2K, EFHB, GOLGA6D, CCR2, ZBTB32, NEDD8-MDP1, CCNI2,
FIGNL1, DCC, FBXO38, ZNF571, TMEM170B, SS18L2, ACTMAP, ANKRD12, LRRC69, ZSCAN5A, ULK4, TEC, LAP3, PEX11B, POTEM, HINT2, ZNF544, SURF1, COIL, NFKB2, SPPL3, NUP42, RAD51C, TRIB1, STX17,
UBR7, MRPL10, MCM3AP, CYP21A2, THAP5, RNF170, A1BG, IGSF8, CENPL, NPC1, CRCP, ZNF554, GMPR2, RNFT1, ZNF812P, MRPS23, H1-10, PTPA, BMP8A, TSEN15, COLEC11, H2BC26, SETD9, IMPA1, KLF2,
CD52, CCDC152, ZNF844, RAB2B, PSMA2, ORC5, H2BC13, NSMCE2, POTEG, ZNF836, CT45A3, ZNF233, AREL1, NRL, XAB2, PPP1R2, BLOC1S5, ZNF264, RCN2, TUBA3D, SRP54, F8A2, CCDC91, ZNF621, SLC25A14,
HIVEP1, GOLGA6C, FAM209B, CHMP2A, KDELR1, MTMR14, YIPF1, UBE2M, SAXO6, GCC2, CCR1, PLEKHO2, ZNF528, CALHM3, ZNF189, CFAP126, RTF1, CFB, SLC13A4, KLF13, NDUFA2, DPY19L1, ADORA2A, NEK1, KCTD20,
MSS51, PBXIP1, ELOF1, C15orf61, LMLN, IGSF11, SF3B2, FSD1L, HOMER3, CTDP1, SDC1, BRF2, CDK9, PPP1R11, SLC28A3, PIGM, RSPH10B2, E2F2, MARCHF8, ABHD1, GSKIP, PHF7, WHRN, PPTC7, IFNAR2,
MKRN3, SNX13, PRDM1, SEC11A, CHODL, DRC5, CREBRF, SLC45A4, DESI2, CLDN15, CHM, SNX18, PLEKHA8, AOC3, C17orf58, TBC1D20, GPHRB, COL28A1, CPNE5, DYNC1LI1, C4B, TAS1R3, C4A, BMP8B, C9orf85,
ZNF404, CTDSPL2, ANKRD20A1, DNHD1, FAM76A, IPO13, NTAQ1, SRP19, ZNF525, YIPF4, KICS2, USP18, PCBD2, EEF1E1, HSD17B6, GNPAT, TAF2, OAS2, LMAN2L, GSK3A, CCDC28A, NFKBIB, U2AF1L4, GAS2, LYRM4,
TEX9, VBP1, PLEKHF1, PLEKHM3, ZNF829, MKRN1, LSM3, NOSIP, CASP3, RNFT2, MAP2K5, DGKE, CNTF, KLHL28, MRPL32, ZNF689, WDR83, RAVER1, RNF157, ANKRD28, TTBK2, SLC25A17, CCDC110, PIK3C3, DUS4L,
ACTR6, GUSB, WDR24, C17orf67, RASGRP3, SMC2, AJM1, DCAF4L1, PIP5K1A, GPR83, SNRNP48, CDR2, ZNF302, BTBD10, VRK3, TIGD7, MED8, POU2F2, UBE3D, DUSP22, ZNF416, ERICH1, ZCCHC3, SCAI, TRAF3,
SUB1, DNAAF1, SCN2A, AURKC, SH3PXD2A, ATAD1, ZGLP1, SETD7, EMC4, ZNF317, SLTM, ETFDH, PRMT9, CNST, BGLAP, INVS, AOC2, SLFN12L, SIK1, CCDC163, ZNF564, GDF9, SP2, ZFYVE1, PET117,
SELPLG, BTRC, GNRH2, HIPK3, TRIM68, ZFAND6, POT1, MLKL, ALX3, WNT10B, TRNAU1AP, STAT4, COX7A2L, H4C5, RNF185, NRDC, TLK1, FNBP1, C2, TAF11, TRPM7, ACRBP, ERGIC1, PRRG2, FOCAD,
ZSCAN22, LYSMD1, ZNF669, HPCAL4, SETD4, PYGM, CA11, SCRN3, FANCE, PPFIA3, R3HDM1, ZNF790, SDHC, RASL10A, MAP1LC3B, EID2B, DYNC1I1, DDIAS, WFIKKN1, USP8, ZNF561, SIRT3, OPA3, PRUNE1, WDR82,
DMC1, CIAO2A, L3MBTL2, DNAJB9, CENPN, SCPEP1, EID2, DBP, TLE3, RUMY2, ATXN2L, KIAA1328, ARFGEF2, SERPINI1, HUS1B, NAP1L2, SOAT1, TRA2B, DPH6, PPP2R5C, PRKAR2A, PACSIN1, SLC25A34, IP6K1, TRAPPC8,
GRWD1, PNPLA8, DHPS, SRP14, RBM8A, MXD1, PTP4A3, ATXN1L, RAB36, NUF2, PSMC4, C19orf18, ZNF419, FAM220A, BAP1, PRKCSH, TMED8, HRC, ELP1, IDH3A, ZNF652, RENBP, PANK2, NR1D2, ASNSD1,
ZNF586, RPRD1A, KLLN, PURB, GABRR2, BTN2A2, MAP4K1, COA7, TNFAIP3, VPS35L, CD3E, FBXO48, TSACC, MAGEC1, ATRAID, SNW1, ZNF134, MX2, SPATS2, MBTPS1, MTRF1L, UMAD1, CBFA2T2, MTCP1, EIF3G,
GRIN3A, HSPA14, ZNF275, POLD2, AGO3, PAFAH2, ISCA2, TTBK1, NTAN1, MYOM2, CAND2, AGT, STK38, PDE6B, SLMAP, SLAMF7, BFAR, VAMP4, TIFA, KAT2B, ATXN1, GPHRA, ENTPD5, FAM32A, JADE2,
TAF9B, PSMD14, ZMAT2, RSPH9, ABHD8, ZNF655, FKBP6, SPHK2, CT45A1, ZSCAN5C, ZDHHC2, WDR33, IRF4, TXNL4A, ZNF865, FYTTD1, LYRM7, ZNF550, CDC37L1, PEX12, TMED5, ST20, TBC1D31, ASB8, ZNF549,
SLC25A46, GLDN, ANKRD33B, MYT1L, ZNF367, DPM2, ABCF1, CAMKK2, ZNF585B, FNIP2, PEX19, FAM120AOS, EFL1, ZNF749, CHAF1B, C8orf44-SGK3, ACVR1C, H4C14, JAK3, NPAS1, ARRDC3, APH1A, SLC10A5, KANK1, SHOC1,
LZTFL1, VHL, LAX1, CARF, NUSAP1, HNRNPA2B1, FNDC8, ATF4, ADAM22, CHMP4A, CKS1B, AMDHD1, ZMPSTE24, EIF3J, YAF2, KLHL24, P2RY11, MED6, CFAP43, LMTK3, TRAPPC2B, OTUD1, ITSN2, SLC25A33, ISCU,
TMEM87A, PABPC4, RDH14, SLC35B3, ACBD7, H2AC21, TUT4, CHRNA5, IFI30, GPCPD1, GPR137, RRAGD, LSM10, TSSK4, IRF2BP1, KRABD5, SLC51A, DICER1, PRIM1, NAPA, NPRL2, ZNF157, ZNF615, ZNF222, CIDEB,
ADM5, NLRP11, MARS1, RPUSD2, ST3GAL5, H1-4, THAP11, RYBP, NFE2L1, GET1, NDUFV2, ZNF780B, ICAM3, CADM1, GTF2A1, TBC1D14, NOD2, VPS50, EMC3, IFIH1, ZNF37A, ZNG1E, DNAJC16, CTU1, ATG4A,
GOLGA8IP, MB21D2, FRG1BP, POLE3, ASIC3, IDH3B, CRTAP, SNRPC, ITGB1BP1, ZNF480, DNASE2, TASOR, RFC4, LSG1, ALG3, POLR2J, TNS3, KCMF1, PHTF1, EIF1, JOSD1, VPS16, CD180, ISG20L2, PAGE2B,
MIR1199, NXF2B, OTUD7B, ZNF557, PLA2G15, SEC11C, ZNF433, SH2D1A, POLR3C, BLOC1S5-TXNDC5, TSLIG1, ERN1, AHCTF1, RACGAP1, ABHD17A, CARS1, HLF, JSRP1, SACM1L, C20orf202, MEF2B, CRYZL1, RELL2, SYVN1, ZMYM6,
GOSR1, NXF2, CISD2, INTS14, APPL1, GNAT2, SNRPA1, P2RX5-TAX1BP3, CARD8, ASXL2, TXNL4B, EXOSC5, DCAF8, ATP6V0C, MLH1, ZNF181, ANKRD34A, CSNK2A3, PMVK, USE1, COA5, TLNRD1, SKA2, PATL2, SLC5A3,
CIRBP, BPGM, PCBP1, PRR5, PDLIM3, PSMB4, RNF19A, TOMM22, FEN1, BRAF, EEIG1, DOLPP1, NEDD9, PLPBP, ESR2, ROR2, SELENOS, CCDC144A, LRRK1, RUBCN, MVB12A, TENT5C, ASB2, GNE, TRAPPC6B,
FUZ, FOS, ADAM21, URM1, RHOA, NUDC, USP2, VARS1, RBM42, AVIL, DRC9, NKPD1, SSUH2, ARSK, CALN1, FKTN, MAGEB2, IL4I1, POGLUT1, SCAF1, LRIT3, FEM1A, DDX19A, PHACTR1, CCDC39,
STX11, HIPK2, CMTM1, KLHL3, ZNF610, SUMO1, UGGT1, PDCD10, ZNF485, BICRA, TMEM232, NR6A1, PRR14L, FCER1G, ETFBKMT, MAGEC2, TAF7, CT45A6, ASAH1, ZNF35, ZNF823, FAM114A2, SLC35D4, SCAMP4, PFN4,
TMEM268, ARF6, GOLGA6A, CLCN5, KCTD7, H4C15, CLDN14, UFC1, GPRC5D, TSTD2, ETF1, EIF4E3, RSPH3, PPT1, CIART, CT45A2, CISD1, ZNG1B, FAM174C, KIFC1, BRAP, HEYL, ERICH6, ZBTB2, ZNF510,
ZNF407, RPS5, ARL8B, CHN2, VWA3A, PAK1, AFG2B, ZNF417, ABCE1, DKFZP434E1119, IL10RB, STRBP, C19orf12, TMCC3, MAN2A1, ZNF394, ZNF765, CLPX, KNL1, TRIM41, LYRM1, C9orf40, BIRC3, DUS3L, P2RX7,
SPTBN5, GPATCH2L, TBCC, ORC3, CPB2, PSMG2, GPRIN3, MRPL35, HSPBP1, PBDC1, C21orf91, UBXN2A, SLC6A9, LYSMD3, LYSET, C6orf136, JCHAIN, KAT14, ZNF583, INO80D, POU2AF1, RGP1, TRAM2, DGKG, NKIRAS2,
PARP2, OAZ3, LRRC58, EFCAB12, FANCI, ZNF665, RPS10, GLT8D1, LAMP3, ATP5PF, HINT3, CCDC38, SLC9A6, CDK11B, FTSJ3, NUP35, SNX30, TMEM116, KTI12, MCOLN1, CCL3, MAP3K3, METTL13, TUBB3, ZNF578,
SH2D4B, TTC5, ZC3H8, DNAJB14, MYADML2, GLCCI1, GNA13, C5orf47, TULP4, DIS3, PYGO2, RUBCNL, THAP3, ENPP4, SLC2A8, ZNF582, MOAP1, JMY, CKLF-CMTM1, ALDH16A1, LARGE1, TRIM37, GM2A, ZNF211, BABAM2,
SPATA31G1, CYTIP, ZNF763, COMMD4, TTLL11, TPM3, CARNMT1, SLA, TMEM208, PPIL1, VMA21, PLVAP, EHBP1L1, ABCA13, CDC42SE2, PHF21A, IFI27L1, SPTB, NDRG1, EMC7, PHLDB3, GXYLT1, MRPS33, DYNLL2, PRKAG1,
TMEM14B, ARFIP1, MLC1, ARID5A, C1orf220, UBE2B, KCTD10, ZWILCH, SNAPC2, CDC27, TATDN2, SOCS3, COG5, CHML, C19orf73, IKZF3, ARL8A, CT45A5, FASTKD5, ZFYVE28, MRPL54, SNX32, RLN1, ENDOU, SH3RF3,
KDSR, CPA5, STRN, GALM, FNIP1, ZNF747, LHB, CASP9, ANO3, PARP16, SFSWAP, ZC2HC1C, CHCHD4, NOXRED1, SPTY2D1, PIK3R2, TXNDC11, SREK1IP1, ZNF24, PIH1D1, AQP3, PTPDC1, MRS2, UBE2QL1, TTC13,
NXPE3, CHP1, VPS8, NR1I3, PPP1R10, SUPT7L, OLAH, NUDT16, PLGLB1, GPR160, CAMSAP2, MED18, ELOVL3, ICAM1, PCOLCE2, CDCA8, HEXIM2, ITGB1BP2, C3orf38, PARP3, KLF6, FBXW10, TDP1, PNMA5, TMEM126B,
LRRC3, ZNF473, PSMC1, AP4S1, UBE2J1, OGA, HGFAC, TPMT, SNRK, ARHGEF2, TXNDC15, EMD, CABLES1, VPS52, RAP1B, TARS3, PLEKHB1, LMAN1L, NPAS3, MBOAT1, DSCC1, BMF, KBTBD8, BMP6, WAPL,
ATG2B, SERPINB9, TMEM248, BTG2, MGME1, NODAL, ALG10B, MBD1, FLACC1, PRSS27, ABCB7, MX1, BCL2, ITFG1, SLC30A4, C18orf32, DIS3L, GATB, LYRM2, ITGB7, ACOT13, SSR1, C9orf72, FTL, EDNRB,
SMG7, KIF2A, RSL24D1, ZNF446, MOB3A, ERCC8, GABARAPL3, PSMD10, ACP2, PPHLN1, TXK, ITGA8, ABCD2, NTN5, HSPA13, NDUFV1-DT, ICA1L, ZNF551, IRF9, UBE2Q1, CHORDC1, ACTA1, FAM89B, NIPSNAP3B, CGB2,
IQSEC3, ZNF322, CYB5R4, CHI3L1, TRIM4, MAGEA3, MSH3, DNAH1, RPLP1, ZNF101, FOXP3, TUBA3E, PTCD2, TCP10L, ZNF773, RFESD, KCNT1, TPRG1L, SLC15A4, PIGN, CFLAR, RFX5, DAXX, TOR1AIP1, SH2D2A,
HERPUD2, CLPP, ATP2A2, GATD3, XRN1, TOX4, ECHDC1, CLN6, SLC24A1, EIF2AK4, SYNRG, ODAD1, MAGEA2B, DENND3, DCAF4, OCIAD1, NDUFS7, TYW5, MELTF, MED17, FAAH2, FBXO25, KEAP1, SLC31A1, HSCB,
SLF1, RAB39B, RAG1, ZNF570, ZBTB43, MATCAP2, DUSP5, CAMK1D, SVEP1, TSPAN3, TNFRSF17, FURIN, INSR, COX5A, EIF4E, CEL, UBE2D3, HBP1, VEGFD, HDGF, PDK1, MAGEA9B, MSANTD1, RPS26, CFAP298,
UNC5CL, FOXD4L4, COL4A4, TRMT9B, UCK2, RMC1, ABHD18, STIM1, PIGS, PTPRR, SUPT16H, PHF13, CD2BP2, OAZ2, ZFP69B, PTPN11, MYPOP, KCND1, TSNAX, PCNA, MAST3, VPS4B, MAP1LC3B2, AKAP3, FAM91A1,
SUZ12, B3GNT4, RBM14-RBM4, UNG, PIGK, COPS2, H3C2, FHAD1, BABAM1, TADA1, SOHLH2, PLEKHH3, PCYT1A, WNK3, H2AC25, RALGAPB, LAGE3, ANKIB1, ZNF786, SYF2, RIOK3, KNSTRN, SWSAP1, PAIP2, PCDHGB3,
XAGE1B, MAGEA9, ZMYND12, TRIAP1, CINP, XKR6, NAPEPLD, NOTCH2NLA, GRM2, GCC1, HAX1, EIF2B4, TFIP11, EMC10, COL4A3, TRNT1, PPP1R3G, ZNF285, PNPO, NABP2, KIF3A, SETMAR, L2HGDH, RPRD2, NEMP2,
PCYOX1L, NDUFC1, CLN5, UBIAD1, GSDMB, ASTN1, TXNDC12, ZBTB38, LMOD3, ORMDL3, UBXN11, WIPI1, HSPA1L, NOL7

Low expression (1088):
STS, TLE5, ZNF84, ZBED1, FAAP100, OGFOD3, DYRK2, DHRSX, QTMAN, FRRS1, CBLB, PIGL, PUDP, STXBP5, ZNF26, AMY2B, IL1R1, TRMT11, CEBPZOS, TBC1D32, STK25, SH3YL1, AGPAT2, PMAIP1, UBASH3B,
KCNIP4, ARID5B, SOCS6, BRD7, SMCO4, BCL9L, PACRGL, SMG5, CASZ1, CHMP6, GDPD5, DENND1B, BRD1, NT5C, MCRIP1, SGSM2, ANKRD17, ABCC4, ACAD9, NAT9, FAM229B, ARRDC2, GPR135, KDM6B, GALNT7,
ZNF251, SAP30BP, NUP85, EEF1D, NUP54, EXOC7, NDUFAF8, FLNB, LRRC27, PODXL2, TBC1D9, SVIP, HSFX1, ANAPC11, ATXN7L1, HSF1, TBC1D30, CENPV, TCF25, ZNF517, ITPKC, PPP6R2, TTC27, TCF7, ZNF140,
BAZ2B, CEP131, SLC25A37, ZNF629, PHF2, ZFAND2B, ADGRE2, WDR5B, SSBP4, STRA13, CD99, RBMS1, METTL1, ERCC6-PGBD3, ABHD10, C8orf82, TRMU, INPPL1, GSTO1, SRBD1, FIG4, NUDT18, SRP68, ASIC1, CSNK1D,
MTCL2, RPTOR, INTS9, BEGAIN, ILK, D2HGDH, ITGB1, PGS1, MAP4K4, PREP, IPO9, PLXNA3, TUBE1, FAM234A, RRAS2, PARP8, ZNF385A, MAP3K20, SOX4, SRP72, MGAT5, DGKA, UBE2O, FKBP2, UQCRC2,
TAX1BP3, TRPC4AP, ARL16, NRIP2, CDC14A, TMEM181, RNF214, PTPN18, NCKAP5L, AMIGO1, DNAAF9, RPP38-DT, OGFR, ZNF710, GPD1L, HSFX2, TBC1D4, IMMP2L, ARFGAP1, UNC5B, CTSO, SMAD1, SARDH, FBLN5, NOS1AP,
TRIQK, ZNF559-ZNF177, FBN2, PCYT2, ZNF559, CCNL2, RNF216, VPS25, DIDO1, BOP1, ARHGAP42, TMEM80, DGAT1, SELENOO, STK11IP, LIMA1, PPFIBP1, GRHPR, PPP1R14B, PDLIM7, BCKDK, LAMC1, DCTN1, CHCHD6, ASPSCR1,
PRMT2, SMARCD3, ANKFY1, BRD9, GMIP, SMIM5, VAV2, NDUFAF7, L3HYPDH, RAI1, GATA2, ZBTB47, AMOTL1, EGFL8, ST7L, MOB1B, ADCK5, CHD3, OTULINL, C2CD5, ETS2, PPM1J, SH3D19, ZNF70, LFNG,
CAPN1, ITFG2, PIGV, MAP7D1, CLCF1, SREBF1, IDH3G, PHACTR2, CHPT1, PPIL4, TMEM177, RASA3, ZNF280C, BIN3, SLC39A10, FDXR, PSRC1, HIP1, SEPTIN5, ENC1, XPO7, KTN1, RYK, SEPTIN9, LRRC45,
PLXNB2, TTLL4, FOXP4, KBTBD6, RAP1GAP2, MICALL1, TTC39C, PAFAH1B2, ADORA2B, ATP13A2, SLC75A1, SMPD2, ZHX2, PJA1, PRKCE, CFH, ANKRD50, FAM27E2, MAGEE1, WDFY3, SPTLC3, ZNF891, EPHB3, NUDT7, CCN6,
ULBP3, TGIF1, SESTD1, PLEKHA1, REP15, ZNF613, INF2, L3MBTL3, DHRS7, RFNG, PCLO, LRIG3, CDK6, GCOM1, TMEM64, COQ2, STAT6, TSC22D2, ENDOG, PDLIM2, ADGRE5, MRPL12, PINK1, ZXDA, PDIA3,
CHKB, FASN, CD83, RTRAF, METRNL, ZNF177, CKAP4, ACSL3, PCSK7, ZZEF1, RNPC3, PRKCA, ECHS1, SUMO2, PELI2, DNTTIP1, EIF5AL1, C1orf174, PXYLP1, MTG1, POLR2A, RPUSD4, SIK2, IFT172, GNB2,
ARHGAP32, PYGL, PPIC, ATN1, WDR27, DGCR2, DBN1, ACAD8, PLCL2, ZNF605, HILPDA, MAN2C1, AGRN, RPL26, DCTN6, SARS2, C14orf93, MYC, GATAD1, ACTR10, ABHD11, SMAD9, MYL12B, MAGI2, PLCB3,
CDKL1, USP27X, HES1, PDE4D, CARMIL1, METTL22, SELENON, CYTH3, HGS, SLC25A6, TTC19, GPS1, SPATA13, VDR, FBXO11, FZR1, CPLANE1, POLI, DMTN, SLC25A11, SKI, CSKMT, TRABD2A, QNG1, NR2F1,
RCN1, ANKRD11, CD82, PLXNB1, ADGRA3, RFX3, CHFR, STRC, PCSK5, IGSF10, TMEM37, PALM, NAALADL2, RASGEF1B, TRPM6, LOXL1, DZIP1L, H2AC8, KIRREL3, TOX, TMEM47, PIGQ, SIRT7, TUBGCP6, MTFP1,
FMN1, ZSWIM6, FAM27B, CDHR3, ACTG1, PHLDB1, USP6NL, KIF13A, CDK19, FHIP2A, ELF4, PRKX, BAIAP2, TNFRSF21, AKAP7, HMBS, STRIP1, PEAR1, YTHDC1, LRRFIP1, GPR161, BMP1, SAT1, TPI1, SCARB1,
RAB1B, PTPRS, TMEM234, ARAP2, RBPMS, KMT2A, TAB2, DENND5A, UBR4, METTL23, PPFIA1, RAB3GAP1, PRPF8, BAZ1A, PYCR3, ALCAM, DBI, GPR75, MSRA, LYSMD2, IQGAP3, CNOT12, UBE2C, MAN1B1, ZNF34,
PGAP3, CHPF2, CORO1B, WDR13, STEAP3, UBE2F, ZNF639, GNB4, MAK, CHTF18, RAB12, ABLIM1, CYP4V2, RAB15, WARS2, COG3, RAD54L, ODF2L, KIAA1549, ABHD17C, SNX19, PLPP3, NLE1, MARCKSL1, TBCD,
SBF1, PHLPP1, NCBP3, ARRB1, PTDSS2, ZBTB14, CCDC157, SH3RF1, RB1, COMT, ZWINT, PLXNA2, EIF4A1, SESN3, LNX1, ENTPD4, ZMYM1, KIFBP, MTARC1, SLC4A3, SAMD5, MDGA1, NRIP3, PRKD1, DLL1,
TFAP2C, SLC27A2, AK8, KYNU, PDE3A, CRPPA, P4HA3, PRICKLE2, TAS2R31, ABTB3, USP43, TNFRSF11A, FAM27E3, PTK2, SPATA31H1, FAM27C, ACVR2A, ASCC3, SLC2A13, NCOR1, AHCYL1, TEN1, PLEKHO1, ACAD11, DEK,
GNA11, RPL8, DAB2IP, ATPAF2, ATXN10, ZNF462, EGR3, DCAF5, DOCK6, CFAP45, ZNF618, FMNL3, BCO2, MAML1, NRGN, OGFRL1, ELL3, GMPPA, MRPL38, TEDC1, RTCB, FBXL4, CCNJ, ABCA2, THAP4,
UPK3BL1, CCDC71, PPP1R7, LENG9, ST3GAL4, RAB27B, SEMA3F, DOCK5, CCND3, DHRS3, DAB2, LHFPL6, TMEM250, PLEKHA5, FHIP2B, CASTOR1, ABI3BP, DDX42, NDST1, NUDT15, PRMT6, CERS6, WWC2, SERPINB6, TOB2,
UBAC2, CFAP36, TMEM17, SLC35G2, ZBTB18, FYRD1, PTGR1, TCF7L2, ATP1A1, GNRH1, ANKHD1-EIF4EBP3, ATF7IP, ARAP1, SEL1L3, CEP164, SEMA6B, DIS3L2, CAMK1, PPIP5K1, MNAT1, CAMK2N1, NDUFA10, MMP15, RNPEPL1, SERHL2,
OSBPL5, CARD6, TSPAN4, LHFPL2, MVB12B, IL1RAP, ZNF503, SLC12A7, EEF1AKMT3, CRYBG3, RXRA, DNAL4, CCNI, TBC1D24, SPRY1, MPRIP, TIMM9, HCN3, APLP2, TBC1D22A, CMAS, AK3, WDR89, PLXNA1, WRN,
ACOX2, JHY, PDGFRA, NPTX1, BMP4, PRDM12, MGMT, GNAO1, PID1, SIRPB1, CNTNAP3B, PLXDC2, PCDHB3, SLC16A5, AMY1C, HOXC9, NPNT, S1PR3, HACD1, NOXA1, CNTN1, AMY1A, BEND7, NAA40, PROCR,
CAPN10, GPC1, PCSK6, ARID4A, POLE4, RABL2B, OTUB1, RAB20, GEMIN4, PWWP2B, FAM133B, IAH1, SMS, ZNF7, KRT10-AS1, ATP11C, SOX13, ZNF506, PLEC, HDLBP, GNAQ, MFAP3L, C1orf226, MIR1915HG, NCOR2,
DLGAP4, BBS1, ARMC7, EEIG2, ARSA, ANTXR2, ZNF12, ATG4B, VPS28, CLIP2, GALT, ARHGEF40, TPBG, SVIL, NPAS2, CDH4, MAFK, EFNB2, GIGYF1, IGDCC4, ATP6V1C1, RNF25, ZNFX1, TET3, CCDC122,
EIF5A, KSR1, SLC22A23, ZNF10, ALPK1, CATSPER2, CAMKK1, TPM1, NCAPD3, REL, GMPS, WBP4, SEC31A, GTF2IRD2, GPD2, TMEM91, MRPS7, ABCC1, PTPN12, MICALL2, C1QL1, ESYT2, TSKU, KCTD2, TMEM44,
TSC22D1, ATG9A, COG6, JMJD4, SUGCT, TRIOBP, MIPEP, LDLRAD3, PKN2, CACHD1, ZXDC, LRP1, AGAP1, CFAP184, ERCC5, PMP22, ARL15, ARRDC4, SMYD5, PTGES, USP36, RIMKLB, ANTXR1, ZC3H14, NME4,
KIF5B, SIDT2, MTRES1, PHLDA1, SPHK1, BCL10, AMOT, B4GALT5, PAICS, GCNT4, HOXA2, HOXA1, RASL11B, ITGA11, WNT7B, EIF5A2, KEL, GREM1, MAFB, SNAI2, PTGS2, PCDH7, WNK2, PAX9, LMO3,
HES4, H2AC16, CAMKV, KIT, ARHGAP6, AMY1B, CACNA2D1, PDE10A, GGA3, TCF7L1, RALB, MED12, TGFBR2, SPRY2, RAP2B, PAXX, ZXDB, CCAR2, SLC33A2, PFN2, TIGD6, ZNF649, WASL, ACOT2, IGFBP2,
NRBP2, TMOD2, GTF2IRD2B, CYB561, LMF2, F10, FASTKD3, CNIH4, PTPN13, ALYREF, ENOX2, SLC16A10, TRABD, TLE1, CUEDC1, PFKFB3, GMFB, AURKB, IBA57, B4GALT6, WDR11, LRP5, CARNS1, DRAM2, GTF2F2,
MRPS35, LGALS3BP, DNAJB4, MLXIPL, CRISPLD2, KIAA0753, BLTP2, FPGS, LRIG2, RGPD5, USP34, RAB9B, ISY1, ARHGAP44, OCRL, PPM1L, LPCAT2, PPP1R21, DGCR8, HTRA1, ACTB, MED11, CTNNB1, TMEM123, CASP4,
SLC41A3, SLC25A29, MRAS, LMNA, RGS20, RGPD6, CD81, EGFL7, EPHA1, ZC3H7B, NNAT, SBSPON, GAPDH, IFIT5, FLII, CLDN23, ULK2, C1orf162, ACADVL, GCNT2, ASAP2, ATP5PD, FAM171A2, POGLUT3, HEXIM1,
TANGO2, TGS1, FXN, STK32C, DVL1, ECD, TM6SF1, AKT1, INTS13, KANSL1L, VTI1B, KLHL42, DYNC2H1, ZNF577, LRCH1, MRPS22, USP46, PHC2, GLRX5, FARP2, PLEKHG1, ACSL5, NMRAL1, FEZ2, PYGO1,
KHDRBS3, ADGRL3, FLRT3, RBM24, RGCC, PCDH10, ABHD12B, GSTT2B, C22orf15, ACE, MAPK10, DNAH5, IKBKE-AS1, LXN, GSTT2, TAS2R19, ATOH8, KCNIP3, NOTUM, SYCP2L, MYO7B, ATP6V1B1, ANOS1, SHC3, ADGRB1,
EGF, PIWIL4, PNPLA3, SELL, RELN, RABL6, VCL, SIRAL2, IFITM3, STAT5B, CLUH, LSM11, LRRC75B, ZCCHC14, DTYMK, NAPRT, TBC1D8, TLN1, PARD3B, SLC29A4, R3HDM2, PCDHB2, DUS1L, FAM81A, PSMA3,
C1QBP, RAC1, BBX, PFDN4, MOV10, FNTB, ZFHX3, TSPAN12, CTPS2, MTRNR2L8, GDF11, DHX33, KMT5B, C1orf115, LRP4, FOXM1, TMEM229B, SH3PXD2B, IQSEC2, SPEG, MAGI1, FBXO34, MOXD1, SCARA3, TRIB2,
GAREM1, DNAJC5, ZDHHC14, UCKL1, PCNX4, CRIM1, SMYD2, MAN1C1, MLF2, KLF4, TAF5L, STARD13, KRT7, CRELD2, EIF3C, MPDU1, ERO1B, SPEF2, POLA2, CSGALNACT1, DHRS2, KBTBD3, PER3, SLC25A24, PGLS,
MDM4, TFR2, NPDC1, SLIT1, UPF1, SDHA, NDE1, MTIF3, MAML2, NDUFA9, FAIM, ARHGAP22, TMEM94, DIAPH2, ARFRP1, MAP4K5, SEC22A, PLA2G4B, ALS2CL, TTC39B, PRTG, ZNF561-AS1, LAMA5, CAT, GASK1B,
EPB41L2, PITPNM1, ARCN1, ALKBH5, CABYR, TNS2, CEP128, B9D1, STK39, LACC1, APP, EEF2K, UBL3, PAQR7, ARL13B, ENDOV, GATA3, TMSB10, YOD1, TNIK, MINK1, SYNGR1, GNAI1, PCGF1, DRC3,
ZFTRAF1, MTMR7, RIPOR1, TPCN2, IGF2BP2, DPYD, SNX9, ABCD3, FJX1, ALG12, PALLD, MSANTD2, FRMD4A, TRIM32, ZBTB7C, SERPINB2, H1-5, LRP6, ENTPD8, INHA, ENOX1, SULF1, KRT14, FAM78B, HCAR1,
RTN4RL1, LRMDA, FLT4, SCIN, RNASE1, SHISA2, PRLR, LYNX1, FAM131B, CNTNAP2, PLIN5, CFHR1, P2RY1, FAM27D1, FIGN, PRKCQ, TLR2, CDK5R2, CPAMD8, TACR1, THSD7A, ASIC4, GATA6, CACNG4, ZNF521,
PRKCB, FAM110C, CPZ, TAGLN2, CNTD1, MPV17L, ANKS1B, TRIM2, RCBTB2, NR3C2, ROCK2, PDZD2, LTO1
